# telencephalon cell migration

Organism: Danio rerio
Source: FishEnrichr library Phenotype GeneRIF Predicted zscore
Set type: genes predicted for the term from their co-expression with genes already linked to it

Genes (64):
- ackr3b (atypical chemokine receptor 3b)
- acvrl1 (activin A receptor like type 1)
- adgrg6 (adhesion G protein-coupled receptor G6)
- and1 (actinodin1)
- and2 (actinodin2)
- atp1a1a.2 (ATPase Na+/K+ transporting subunit alpha 1a, tandem duplicate 2)
- cacna1aa (calcium voltage-gated channel subunit alpha1 Aa)
- cdh6 (cadherin 6)
- clcn2c (chloride voltage-gated channel 2c)
- cldnb (claudin b)
- cldne (claudin e)
- cnbpb (CCHC-type zinc finger, nucleic acid binding protein b)
- dusp6 (dual specificity phosphatase 6)
- ebf3a (EBF transcription factor 3a)
- epas1b (endothelial PAS domain protein 1b)
- esr1 (estrogen receptor 1)
- fbln1 (fibulin 1)
- fgf10a (fibroblast growth factor 10a)
- fgf10b (fibroblast growth factor 10b)
- fgfr2 (fibroblast growth factor receptor 2)
- fgfrl1b (fibroblast growth factor receptor like 1b)
- foxi3a (forkhead box I3a)
- foxq1a (forkhead box Q1a)
- foxq1b (forkhead box Q1b)
- fzd3a (frizzled class receptor 3a)
- gap43 (growth associated protein 43)
- gata2a (GATA binding protein 2a)
- gbx2 (gastrulation brain homeobox 2)
- gcm2 (GCM transcription factor 2)
- gfi1aa (growth factor independent 1A transcription repressor a)
- grhl1 (grainyhead like transcription factor 1)
- hes1 (hes family bHLH transcription factor 1)
- hmcn2 (hemicentin 2)
- il6st (interleukin 6 cytokine family signal transduce)
- isl1a (ISL LIM homeobox 1a)
- itga8 (integrin subunit alpha 8)
- klf6a (KLF transcription factor 6a)
- ldb2a (LIM domain binding 2a)
- macf1a (microtubule actin crosslinking factor 1a)
- meis3 (myeloid ecotropic viral integration site 3)
- mmp11a (matrix metallopeptidase 11a)
- ncor2 (nuclear receptor corepressor 2)
- nkd1 (NKD inhibitor of WNT signaling pathway 1)
- pax1b (paired box 1b)
- pax2a (paired box 2a)
- pax9 (paired box 9)
- pcsk5a (proprotein convertase subtilisin/kexin type 5a)
- phox2bb (paired like homeobox 2Bb)
- prdm5 (PR domain containing 5)
- rbm24a (RNA binding motif protein 24a)
- rhbg (Rh family B glycoprotein)
- s100s (S100 calcium binding protein S)
- satb2 (SATB homeobox 2)
- shox2 (shox homeobox 2)
- six3b (SIX homeobox 3b)
- slc12a10.2 (solute carrier family 12 member 10, tandem duplicate 2)
- slc17a8 (solute carrier family 17 member 8)
- slc9a3.2 (solute carrier family 9 member A3, tandem duplicate 2)
- sox5 (SRY-box transcription factor 5)
- tfap2a (transcription factor AP-2 alpha)
- tle5 (TLE family member 5, transcriptional modulator)
- tmc2a (transmembrane channel-like 2a)
- vap (vascular associated protein)
- wnt9b (wingless-type MMTV integration site family, member 9B)
